Organism: Homo sapiens
Source: Enrichr library Rare Diseases AutoRIF Gene Lists
Set type: genes associated with a disease
Resource: https://amp.pharm.mssm.edu/geneshot/

Genes (299):
FGF10, IMP3, RFLNB, MAPK8IP1, APC, AHR, VCAN, CAPS, GNAS, PTH, PTK2, C2, RB1, NPR2, INHA, SMPD1, FLNA, IL21R, PGD, FGF9, BBS4, SOX11, FGFR3, CTSK, COL10A1,
IHH, YEATS2, NES, SOX4, C7, HOXC8, NAPB, BMP4, SMAD1, RUNX2, BCR, EGFL7, LIF, SMPD3, BCAN, MEN1, SMAD2, PHF21A, PEX16, MRO, MLANA, FGF2, KIN, GALE, HP,
MVD, ALX3, POR, HIF1A, CDH11, HDAC2, CAD, CXCR4, POSTN, SCN3A, LAT, HEY1, PA2G4, TP63, MYH9, COL9A1, SLC35C1, CHAD, PDE4D, C5, CASP8, EGF, WRN, ADA, WNT1,
AGA, POMC, RFLNA, STAT3, MAL, TG, DPT, EPO, RICTOR, EFNB1, LIFR, CTTNBP2NL, NPRL2, GLIPR2, LOX, CDKN1A, TGFB2, PTHLH, CD274, NFATC2, NAV1, PIP, USF1, STAT1, ADARB1,
SCT, OSCAR, ZNF217, NTS, IRS4, MDM2, ACVR2A, GTF2I, BIRC5, GPC4, TTPA, FLNB, MARS1, LTF, ABAT, SLC26A2, POLI, TAGLN, GRPR, TGFB1, AIDA, KARS1, STS, BLM, CASR,
IBSP, EXTL2, CASP3, THY1, FGF4, TP53, CD44, WT1, CD34, SCAI, TCF4, MSN, SRL, BMP2, ESRRG, HLA-B, EXT2, PTH1R, TCF12, HBEGF, ROR2, POLE, NCAN, FGF18, GLI2,
EFS, COL18A1, CRY2, WNT5A, ZMYM3, NSF, FES, REN, ETS1, HDAC1, FRAT1, ZMYM2, GLIPR1, SRI, SDC4, RAG1, LEMD3, SCX, MARCO, HBD, CHSY1, BMPR1B, CPO, EXT1, PTH2,
ADAR, ARC, IFT80, GCM2, SPARC, MMP13, BMP6, FGF8, DAO, NOS3, SRY, FUS, RECQL4, E2F1, COL11A2, CDKN1B, BAX, FN1, SOX5, CDKN2A, BRAF, NOD2, CNMD, CHRNB2, EXTL1,
SOCS3, XBP1, MOS, NODAL, CFP, ANXA2, IGF1, C3, FASN, IDH2, IL2RG, MYBPC3, LARS1, CTTNBP2, MMP9, CD68, HMGA2, PAX6, BAD, ACTA2, PDC, SMAD3, ABR, BOLL, TNFSF10,
NOS2, PDCD1, FAS, OSM, MMP2, TGFB3, PCNA, CTNNB1, STAR, EXTL3, CCN2, ILK, SOX6, C6, FOS, NFATC1, COL12A1, GLI1, SOX2, CBS, MSC, SERPINE1, KCNJ10, MYB, AIRE,
SHH, AFP, IDH1, ABO, NCOA2, DDIT3, PTCH1, KDM1A, VEGFA, STAT6, GAN, SLC35B2, TNF, ALX1, TCF7L2, SOX9, CAST, FGFR1, PTPN11, SELL, PTER, BGN, SDC2, KIF3A, SOST,
DCN, BMPR2, VIP, CHAT, SPON1, FAP, SRC, BCL2, KISS1, FH, CDA, CD276, CDK4, COL2A1, TRPS1, CD4, MKI67, MYC, GOLPH3, UXS1, ALX4, LTBP1, COIL, KY

Gene set: Osteochondroma
